# PMC6008255 F1

Organism: Homo sapiens
Source: Enrichr library PFOCR Pathways 2023
Set type: genes read from a pathway figure of a published paper
Resource: https://pfocr.wikipathways.org/

Genes (9):
PTK7, LRP6, LRP5, GSK3B, RAC1, DAAM1, TEF, APC, VANGL2

Study: PMC6008255
